Set: amino-acid betaine metabolic process (GO:0006577)
Species: Caenorhabditis elegans
Database: WormEnrichr library Coexpression Predicted GO Biological Process 2018
Set type: genes predicted for the term from their co-expression with genes already linked to it

Genes (200):
ver-3 Y105E8B.9 ech-1.1 cebp-1 vab-10 exc-5 frm-2 decr-1.1 clp-4 sup-26 D2063.1 egl-46 emb-9 siah-1 toca-1 maoc-1 acox-1.1 ptp-3 cdh-3 T04B8.5 ajm-1 cht-1 crt-1 acox-3 ipla-2
apa-2 lgl-1 acl-12 pezo-1 epg-7 cpt-2 mrp-5 let-268 pdi-2 magi-1 hpo-11 F47E1.2 cup-16 F41E7.2 tub-2 eps-8 dach-1 cdf-2 ZK550.6 nhx-4 vhp-1 cyp-33C7 dhs-28 nxf-1 par-1
tag-123 gei-4 F10D7.3 dre-1 gck-4 paf-2 hbl-1 clec-78 mig-10 hsp-3 lam-2 acox-1.6 sdn-1 lrp-1 syg-1 dpy-2 daf-3 cpt-4 tag-196 uggt-1 nas-5 chd-3 vglu-2 sdpn-1 cbp-1
Y87G2A.2 syx-2 atgp-1 mab-20 atf-2 nhr-3 prx-5 hlb-1 prx-6 spc-1 shn-1 unc-33 R11F4.1 lrp-2 ncr-1 unc-116 C14B9.2 lrk-1 lys-7 unc-70 nurf-1 dgn-1 ced-11 ddr-1 ldb-1
let-4 sec-16A.2 cyp-34A5 K05B2.4 ech-4 syg-2 unc-44 src-1 vab-19 F25E2.3 nekl-2 ttm-5 sea-2 grdn-1 col-99 ebax-1 sli-1 klc-2 unc-51 cyp-34A2 cyp-34A9 F14B4.1 zoo-1 egl-44 dlg-1
daf-22 sma-9 sqt-3 sax-3 etr-1 yap-1 acdh-10 gpdh-2 efn-4 ced-1 R08F11.1 atg-2 dcar-1 prx-13 bicd-1 egl-15 pgph-3 B0395.3 lgmn-1 let-413 cst-2 blmp-1 lin-17 cwn-1 F54D1.6
dpy-17 nab-1 bus-8 fat-5 acy-3 epi-1 pat-3 cdh-4 tln-1 cam-1 ten-1 ebp-1 prx-11 jac-1 hacl-1 gem-4 myrf-2 nsy-1 plx-2 crb-1 nid-1 R09E10.5 ctl-1 ikb-1 dnj-7
daf-8 lonp-2 eef-1A.2 unc-53 lam-1 dys-1 gid-2 mnr-1 acdh-7 ctl-2 sup-37 col-76 pek-1 cysl-1 kpc-1 plx-1 col-121 sulp-8 dep-1 grh-1 tbc-14 aat-3 pkn-1 cpt-1 sma-1
